microRNA set: detection of mechanical stimulus involved in sensory perception of sound (GO:0050910)
Species: Mus musculus
Database: miEAA, GO Annotations indirect mature

microRNAs (65):
- mmu-miR-297c-5p
- mmu-miR-344d-3p
- mmu-miR-703
- mmu-let-7g-5p
- mmu-miR-1961
- mmu-miR-297a-5p
- mmu-miR-21a-5p
- mmu-miR-344e-3p
- mmu-miR-223-3p
- mmu-miR-466l-3p
- mmu-let-7a-5p
- mmu-miR-488-3p
- mmu-let-7i-5p
- mmu-miR-185-5p
- mmu-miR-122-5p
- mmu-miR-324-3p
- mmu-miR-1897-5p
- mmu-miR-669m-3p
- mmu-miR-669b-5p
- mmu-miR-98-5p
- mmu-miR-20a-5p
- mmu-miR-882
- mmu-miR-29b-3p
- mmu-miR-410-3p
- mmu-miR-181a-5p
- mmu-miR-466m-3p
- mmu-miR-471-3p
- mmu-miR-466f-3p
- mmu-miR-451a
- mmu-miR-193b-3p
- mmu-miR-212-5p
- mmu-miR-664-3p
- mmu-let-7c-5p
- mmu-miR-466o-3p
- mmu-miR-7b-5p
- mmu-miR-297b-5p
- mmu-let-7e-5p
- mmu-miR-466i-3p
- mmu-miR-709
- mmu-miR-19b-3p
- mmu-miR-362-3p
- mmu-miR-301b-3p
- mmu-miR-134-5p
- mmu-miR-136-5p
- mmu-miR-15a-5p
- mmu-miR-221-3p
- mmu-miR-467f
- mmu-miR-568
- mmu-miR-369-3p
- mmu-miR-374b-5p
- mmu-miR-190a-5p
- mmu-let-7f-5p
- mmu-miR-329-3p
- mmu-miR-3473c
- mmu-miR-138-5p
- mmu-miR-687
- mmu-miR-3473a
- mmu-let-7b-5p
- mmu-miR-449a-5p
- mmu-miR-149-5p
- mmu-miR-3065-5p
- mmu-miR-3057-5p
- mmu-let-7d-5p
- mmu-miR-222-3p
- mmu-miR-200c-3p
